# KAT8 (lysine acetyltransferase 8) (part 2 of 3)

Organism: Homo sapiens
Source: TFLink, small- and large-scale evidence

Targets, continued:
TDG, ATPSCKMT, L3MBTL1, TMEM167A, COG3, LEMD2, ZNF587B, PRCD, TRPT1, USP4, RUVBL2, EHHADH, RNASEH2A, FOSL2, GSR, ZNF772, BRMS1, DNAJB13, KLF11, GLMN, TADA2B, JRK, TPD52L2, CDK7, PDCD7,
ZNF197, CES2, PDS5A, MRPL33, DAGLA, CYP8B1, RNF115, SLC25A36, ZNF343, PPP1R12B, ZNF367, IPO4, ZNF576, CHN2, LIAT1, VIP, TSGA10, BAK1, SLC25A25, TMUB2, ORC4, HYOU1, CFAP20, MARCHF4, RAD23B,
ZNF70, PRKCZ, CTDP1, AGPAT1, SEC61A2, KCNC1, GARS1, IFTAP, ZFAND2B, PINX1, H2AX, PLEKHM3, ITPR2, NSRP1, EDC3, SHQ1, SULT2A1, PDE4D, CYP1A1, SS18L1, CHD4, QRSL1, PAPSS1, TAF9B, SLX4,
ZBTB26, PRMT5, TMEM79, SLC66A1, PIK3C3, LZIC, CFAP58, MYL12A, NIT2, ATP5MC2, CBFB, PPWD1, ALB, RFESD, MCCD1, RGS9, HAT1, OVCA2, WAS, U2AF2, FBXO6, ADARB1, WDR12, TARBP1, RWDD2B,
TGFBR3, SYNRG, SPCS1, ZNF274, CRIPAK, NUDT4B, GRAMD1A, IDUA, SNX8, MGRN1, CNTLN, ZC3H8, TRPM7, SNRNP200, PARPBP, TARDBP, AMMECR1, MMUT, CHMP4B, TOR1B, ZNF490, NBPF9, DHTKD1, PSMF1, SEMA4C,
UQCRQ, NUP43, HNRNPH1, ESPN, DQX1, NFATC2IP, PDZK1IP1, OXSR1, VOPP1, TMEM222, TWF1, INTS10, SPRING, PCP4, DIXDC1, GGT7, APOA1, VARS2, NUTF2, COPS6, MIB2, ZNF76, KIFC3, NFYC, PIAS3,
ZMAT5, TBC1D10B, MR1, GKAP1, STXBP5L, RPL29, PMEL, TUSC2, UBA2, FMC1, ICAM5, TRAPPC10, OLFM2, RESF1, ABCC3, DDX21, FAM182B, N4BP2L1, DDB1, USH1G, POM121L2, RNF139, F2, MED8, ERLEC1,
DHX29, COX6C, MASTL, SECISBP2L, NOTUM, RRP1, ME2, ACKR2, TRUB2, SLC44A3, KLHL5, UGT2A3, ATG2A, SLC10A3, NR2E1, CASKIN2, WDR44, C5AR1, CPQ, ARMC1, DSE, ZNF740, PMPCB, CDC42EP1, SLC37A2,
SLC35D1, SCARB2, COQ10A, MOCOS, SLC39A9, CDK11B, TGIF1, ACBD6, FOSB, VPS26B, ZNF280D, AGT, C1S, GPBP1L1, HDAC3, DENND4C, RIC8A, PFKL, DCBLD2, BRD3OS, CDADC1, HIF1AN, TAP1, RNF185, PDE4DIP,
ZDHHC5, ORMDL3, PIP4K2C, BSG, PDCD5, FAM222A, MYADM, DDX47, CHCT1, SELENOS, RBBP5, ARFGAP1, CWC27, ZBTB48, DTWD1, POLK, KLHL21, BCORL1, TUBB2B, GATAD1, PCBD2, PLEKHA2, PPP1R8, HSPE1-MOB4, CRTC1,
NCSTN, PRKCA, HEBP1, UROS, RAG1, ZBTB4, STC2, ADAM17, PEX10, IGKV6D-41, THAP6, SUN3, UTP6, CAMK1, RBM24, EZH2, PKIB, KARS1, ZNF407, APEX1, ABCA3, NECTIN2, FUBP3, UTP25, ZBTB40,
ZNF780B, NFKBIL1, ACSF2, DRC2, ECH1, RAB3GAP2, EZH1, LYPD5, PPP1R15B, HILPDA, SEC11C, C1QTNF1, HSF2, SLC12A6, TPR, RNFT1, HMOX1, HSD3B7, ENTR1, CEP131, DISP2, CLEC16A, FLVCR1, CFAP119, HOXD1,
NEDD8-MDP1, YTHDC2, HNRNPAB, EIF4G3, RYK, ATAD2B, GCSH, AIMP2, MRPL44, ANKRD36C, FOXJ3, DPH5, OGFOD3, SP4, NUP88, GCN1, TAFAZZIN, TKFC, PRPF3, GCH1, SRRM5, NBPF11, IGF2R, RWDD4, PTK2B,
GUCY1A2, LRRIQ3, CREG2, PSME3, NET1, SBF1, CIAO2B, KALRN, FADS6, XPC, SBNO1, ARMCX6, CREBZF, ZBTB34, SGSM3, TNPO3, KLHL32, MTRES1, NTPCR, TOP2B, DLGAP5, PPP6R1, TIGD6, HS3ST3B1, SRP9,
SLC35C1, CAMTA2, TMX1, MESD, NXPE3, GET1, SPACA5, POLR2H, ACVR2A, TTC24, ALS2, TLDC2, SLC25A3, TTLL12, SNURF, DENND4B, MMADHC, GDPD1, SMIM30, ZSCAN30, FAM24B, SELENOW, RCL1, SRSF1, NAP1L4,
POLR1E, ID1, CCDC137, ASAP2, RBM42, SLC17A5, PRKCSH, SCG5, IFT20, AIP, BCL2L11, ACOT6, ZNF512, C9, RETSAT, APBB3, HSD17B11, HIVEP1, FAM171A2, PCGF5, DEDD2, MYG1, USF1, MRPL19, ZNF865,
TBL3, TOMM5, PEX19, SNORC, MGAT4B, TBL1X, CSNK2A1, FUZ, URI1, EXOSC6, ATXN10, CLDN23, CCT2, VPS35L, TMEM35B, GATA4, STAG1, PTCD2, PLEKHA1, DPH7, AP1G2, HIF1A, ZC3H4, RPLP1, ARID3B,
DDX3X, LUZP1, PFKFB2, COXFA4, SFSWAP, PSMD5, SAP30L, APOC1, DEPDC1, RAB10, TNFSF9, LAS1L, KCTD13, ZNF701, GPR155, MAP3K1, CLIC4, ZCCHC2, MRPS22, CCDC66, PSPH, ZSCAN16, ZNF321P, TMEM237, RNF26,
MEA1, SLIRP, CFAP298, PLXNB3, RNF149, USP34, RNF24, SYPL1, FBLN1, PNCK, ARHGDIA, CARMIL3, IKBKB, CAPN7, AFMID, SERPINA7, CAPNS1, POLE2, TLE3, CTCF, RNF14, TM9SF4, PRPF4, NXT1, SORL1,
TMEM98, ZPR1, POC1B-GALNT4, UBE4B, MRPL43, SAV1, SEC23IP, KATNA1, UVSSA, FDX2, IGF2BP1, PIP4P2, ANKRD11, LAMTOR5, TRIM52, LIPT2, RASL10B, CPNE8, CMTM8, LAMC3, APOL1, CPNE3, STK17A, TMEM223, EPS15,
SF3B5, AFG2B, LZTS3, CHURC1-FNTB, FASTKD1, CNOT9, HDLBP, AP1G1, PSMB1, TSPAN19, SMG9, CNOT3, NEK11, AKAP8L, ZNF816, NKX6-3, COG2, EXOSC3, FBXL4, COQ9, C5orf22, FHIP1B, SLC25A26, TMEM114, TTC12,
PPP1R12A, SKP1, PSAP, PMS1, UBE2G2, NDE1, DEMA1, UBE2D3, PIBF1, SLC35G1, ZNF773, TESMIN, ING4, NIPA1, YY1, DDAH1, TCP1, MRPS18C, CERS4, PAGR1, GRWD1, DNAJC27, RPS29, ZNF623, SUPT16H,
ZNF530, ZNF142, HEATR5A, ARID4A, KDM4D, ZDHHC13, KMT2C, SKP2, PAIP1, TAMM41, UQCRB, PRR29, ILF2, EAPP, ZNF765, DUSP3, ZDHHC21, NVL, HAUS4, BCAP29, ACAP2, CYP46A1, PARP12, RPGR, RDH14,
TMEM161B, SHH, COPS3, MRPL30, LBHD1, LDAH, BBLN, ERLIN1, ZNF527, MAG, SULT1C2, MX1, RNF10, SEC16B, C3orf38, TFG, DSG2, DHX38, CBX7, PIN4, ABCB6, SMG7, FARS2, HUS1, NPR1,
DERPC, SRFBP1, UPF3B, CTNND1, MBTD1, INAVA, PTPRH, KEAP1, CDC26, OXSM, SPSB3, LASP1, PRRT1, PHF12, UBA1, SLC11A1, SLC71A2, ZNF823, P3H4, HMBOX1, AP3B2, NLK, ZNF414, GORASP2, EPS8L2,
MSMO1, AAK1, SLC16A1, ARMH1, TTLL11, GGNBP2, GPR39, TBCC, OGG1, RAD50, SLC18B1, SCAMP3, UNC93B1, RAB31, STOM, RBCK1, VPS9D1, POLE3, SLC37A3, SETD4, LYST, VEGFA, MYD88, FIGNL1, PLPP6,
HMG20B, TRIM26, ITGAL, PPP1R3C, NAIF1, ABCC5, BICRAL, SLBP, LEF1, SLC39A8, TXNDC5, ZNF134, ZNF615, RPS14, SETX, CUEDC2, DHRSX, ATG14, CSDE1, HK2, SMG1, GAB1, KNL1, CCDC15, ANKRA2,
BSN, HMGN4, RNH1, SPATA2L, SLC25A44, BCL10, HRC, RXFP4, PTS, MOCS3, GIN1, RMC1, GNB5, CBS, NTHL1, NKTR, RMDN3, EEF1A1, SNX9, YPEL1, DYNC1H1, RECQL, CAP2, MCRS1, CASZ1,
RNF146, HIGD1A, SELENOO, CAST, PDE4A, ARF1, ZNF844, FANCB, GTPBP2, SMAP1, PCM1, TAB3, NAALAD2, MMP19, YRDC, CCAR1, ZNF114, SYMPK, CPE, MIS12, EMC2, RABL2A, EEF2KMT, ATP2B4, ADGB,
SMIM26, RER1, ZC3H3, INO80B, SYNJ2BP-COX16, KIF2A, ASB3, LIN37, DENND2B, AMACR, PXMP2, PSKH1, FAM193A, MARCHF7, ACBD5, RPL37A, FAM174A, MZF1, CEP170, RPL6, HCFC1R1, AGPS, CNOT6, KYNU, PALM2AKAP2,
CDK18, GALT, RPL18A, PIM1, CDR2, SF3B3, PEDS1, CLDND1, ACY3, DIDO1, NTAN1, EHMT1, ARHGAP22, JPT1, MAFA, SMO, NAA60, BEND6, SOCS5, HEATR4, RRN3, FGD4, HDGF, ADD1, INSL6,
RNF8, EDEM2, FBXO15, LRPPRC, CTSD, SLC23A1, LMNTD2, PAXIP1, TUBE1, ABCA10, NPTN, PCDHGB2, GLMP, RNF2, PLPP1, TMEM14B, ELMOD2, TIMM10B, RPA2, SLC25A51, MASP1, ALDH1A2, NBPF26, ADCY9, NOL11,
MRPS14, ZNF436, SEC13, APPL2, PIK3R4, VPS36, THUMPD3, FGA, FOXQ1, AGAP1, SYP, PCTP, ZNF444, DBI, SLC26A1, MCRIP2, HMGCR, MADD, TRO, IQGAP1, CES3, TECR, EEIG1, RPH3A, NABP1,
CCT8, MIEN1, LMCD1, PNPO, PSMD3, RALY, POLR2J, CTU2, MYLK, FIZ1, PSMD2, CCDC192, ZNF776, NT5DC1, NSUN4, DYNLL2, PER3, PFKFB3, GOLPH3L, TMEM260, MRPL16, PPP1R13L, TIPE1, MISFA, ATP6V1C1,
SLMAP, THRB, MAFB, SEC61B, VSNL1, AAR2, LPIN2, MAN2A2, TEDC2, BCAP31, USP10, TRAPPC8, MUTYH, PRDX4, DOCK6, TRAPPC3, PMM2, BBX, CPAP, ATXN2, TCAF1, MDH1B, COPS5, GYS1, SPAG8,
NRIP1, CCND1, ZNF721, CDC37L1, PRELID2, MRPL2, TXN2, PICK1, TSLIG1, BEST1, UBR4, ACYP1, OXTR, CLDN15, SH3BGR, TRAK2, RRP9, MAX, SPHK2, MRPS33, SMLR1, FTSJ3, SNX5, RGMB, SOWAHC,
TSLIG3A, KLC4, LRTOMT, RGS3, PGK1, ZNF181, RPL35A, QSOX1, CCDC85C, PLAA, ZNF276, STAP2, NOTCH2NLA, CHST12, NMB, IKBKG, GPSM2, ZNF404, DPCD, ABCF1, IST1, TUBGCP4, EXOSC9, G2E3, B3GLCT,
ARHGEF1, IQCN, LEO1, FOXO4, CYRIB, DTL, ARHGEF3, ZNF680, MAP3K5, RBM39, NUDT18, TMEM101, PPP1R1B, BORCS8, GNPTG, CHM, ZSWIM3, ADRA1D, FOSL1, ATF6, CEP152, FUT1, DAGLB, ZCCHC17, ZNF852,
PTCD1, ESCO2, RWDD2A, GTF3C5, TRGV1, TAOK2, SEC24A, ZNF783, CXADR, ZNF468, NKPD1, PDAP1, PDCL, C22orf46P, ZBTB46, CORO1A, SEMA4G, MTTP, ZKSCAN2, USP42, CCDC88B, CPSF6, ITGB1, CYP20A1, SLC9A5,
MDK, STIP1, ZC3H6, SH3BGRL, C1orf50, GOLT1B, ZSWIM7, RPL36, METTL21A, ZSCAN5A, SIK2, BRSK1, PACRG, HOXC10, POMT2, HAUS8, CCDC51, TUBG2, DCP1B, COG7, CNOT7, MOSPD3, SLU7, TJP3, PCDHGA3,
MYCL, CAPN15, GREB1, ZNF442, MCCC1, DYRK3, TMEM208, MNAT1, PIGH, RTL8C, CHRAC1, ZFAND2A, PPAN, COPS8, OTOP2, ZNF451, ABI1, ARCN1, APOL6, PHLDB2, ROR1, PFN1, DLST, POC1B, ITGB3BP,
TXNDC15, BRWD3, BAP1, ARL6IP6, ZNF525, SMG5, PSMB7, DCPH1, PLCH1, TRIM38, TFB2M, RAD54L, NSMCE2, NT5C3A, IFRD2, TBC1D14, XPO6, RHOF, RBM22, ATP13A3, GTF3C4, COX6B1, HP, FAM117B, ATXN3,
HEMK2, ZNF81, NOL10, CFAP410, TMED3, MED30, RASSF5, EXD1, CDCA5, BZW1, TMEM209, PRIMPOL, KLRG1, NHEJ1, RELCH, NUDT17, TSC22D1, NDUFA13, SLC51A, KIAA1143, FBXO33, C1R, EPHX1, NPC1, GCA,
POLR2G, SOD2, MVB12B, TRNAU1AP, CSTPP1, RPS2, BUD13, FAM237A, IL23A, KCTD14, PAK1IP1, PLXNB2, DHX33, IDH3G, SLC38A7, SLC52A2, MSRB1, FST, YY1AP1, TMPRSS6, DNM1, WDR47, ZNF609, ACBD4, MLLT10,
FADS1, CAMLG, OAZ2, ZNG1F, INIP, ADGRA3, TSPAN9, ZNF146, FAM76A, HMGB1, TGS1, CRYBG1, TOP1MT, SF3A1, ITIH2, SAR1A, RFNG, AEN, ARV1, CALR, GTPBP8, ZNF672, NBPF15, YIPF3, DCP1A,
GNL3, DCLRE1B, ERRFI1, CTXN2, PDE2A, ARL8B, TMEM216, PCLAF, ATAD3B, DPP8, PEX26, TTC21B, PARP9, SGK1, HDAC8, BBS7, CSAD, PSMD1, ABHD14A, NKD1, RUSF1, ENO2, TMEM179, MICOS10, MCM6,
PLK1, PDSS2, SLC25A16, FYTTD1, PTMS, BCAR1, GOLPH3, ZNF511-PRAP1, MAP1LC3B, F2RL1, CIDEC, CEP120, RCN1, CCDC171, FCF1, ATAD2, REST, MSL2, NOB1, TMEM97, ARMC5, RTCB, MED27, MAP3K11, RNF25,
ZFP82, NEDD4, ECSIT, GRIA2, TM9SF3, TTC7A, MPPE1, CHMP7, CDC73, CAMK2B, GPI, ACACA, HIPK3, MCAM, C1orf174, VPS50, BPIFB2, SEZ6L, RBM26, EGLN3, GTF2H3, PRKACA, SCAPER, NFU1, GIT2,
ARL4D, HUWE1, MCM8, DDX23, FRS3, EIF3M, HECTD4, SEMA3D, RPS25, HSF4, MFF, CLN8, OGDH, TRIM13, OXA1L, GID8, CFAP69, CORO2A, IFT140, SPATA24, AGXT, SOCS3, RASSF7, ZNF34, IFT54,
RCOR3, HTR5A, PLAC1, ZNF569, PABIR1, CLPB, TRIM44, BPNT1, ZNF839, MACROH2A1, TOX4, ALG1L1P, TRIAP1, ERLN, MITF, HINT1, METTL9, ZNF850, EIF3F, PIERCE1, ANKRD26, KLHDC8B, ESPNL, INCENP, MELK,
SFPQ, AGO1, GOLGA7B, SFT2D1, SNRPE, SMNDC1, ASXL1, EEF1AKMT4-ECE2, SLC25A4, ERP29, PER2, KAT6B, MFSD8, ZNF764, COX19, SPESP1, ZSCAN20, MAPKBP1, SRGAP1, CDK11A, PITHD1, TIGD5, TXNDC11, ZNF587, PKLR,
ENDOU, CAPG, ASRGL1, PPP1R9A, MAP3K12, SERPINE1, TMED7, BET1L, PPM1D, FLVCR2, SLC9A8, PPIL3, ZNF267, ZXDC, OSBPL10, UBAC2, ONECUT1, PACC1, TTC17, SERINC1, PXYLP1, SLC27A5, ARPC1A, ZNF107, SAT2,
PCNX4, MRPL24, SLC5A2, CEP85, PICALM, TCOF1, ODR4, ZNF625-ZNF20, EGR4, GSK3A, TADA1, FBXO43, RPL9, SCRN2, SDC2, UBE2D4, GPHRA, CRADD, TMTC3, RIOK1, FGFR1, DPF1, FAM220A, IFIT3, AP4M1,
MMS19, SLC35F2, SNRNP48, PRKAG1, EPOR, RBBP4, IPO8, BACH1, PPT2, OBSL1, ENOPH1, PRRT1B, ZNHIT2, SLC35A3, SLC13A5, RNF20, STMN3, POLA2, NDUFB7, UTP3, HDAC4, COP1, SAT1, PGBD3, UBE2D1,
TCEANC, DRC8, COPS7A, ZNF507, ACACB, ZNG1C, MBOAT1, RNF40, TENT5A, KDM8, CNTROB, ATP6V1G1, ZKSCAN5, NOL7, ALDH2, RNF19B, KIF22, SLC38A2, ZBTB45, SREK1, KIF12, HDIP1, CTSC, TRIM47, WFIKKN1,
FAM47E, RBM47, XRCC6, MTDH, GLUD1, PKD1, PBX2, NDUFB9, MBLAC2, RBM6, CEP295, TRAPPC5, TTC21A, FA2H, C12orf76, SDC1, SLCO2A1, ZNF544, TBC1D19, MRPL1, FNBP1, CLK3, RPL36A-HNRNPH2, GALNT1, AGA,
CTNS, CCDC77, TMEM230, LRRC14, SAXO2, POU4F1, ASCC3, SLX9, FANCG, AP5Z1, SCO2, RNF43, DPY19L1, DNAJC14, AHR, WBP2, SURF2, ZNF426, XRCC3, DCUN1D4, TANK, ZW10, SFT2D3, CIRBP, FBXW8,
SLC35E2A, CASP8, TUBA4A, RPL34, POC5, ELP6, SNRPB, EIF3K, ANKRD9, LSM6, COX7A2L, CSPP1, PKN1, MAVS, IFT122, SF3B6, MYCBP, MLLT3, ABR, ARHGEF37, ITGB8, TMEM106C, THPO, POTEF, PCSK4,
TRPV2, SLC15A4, UBE3B, TMEM219, MAST1, RNF130, IKZF4, PPP1R3E, RINL, ZBTB42, DLG1, TMED4, ZNF579, ATAD3A, UFM1, RFXAP, ARMH3, PNPLA4, CC2D1B, CFAP206, ATP5F1D, C6orf47, PLD6, RBM19, MPDU1,
ARSF, BCAT2, TRAP1, ACSM1, TBC1D17, CD68, TINAGL1, ICAM4, TPRG1L, SPATA1, BNIP3, TBC1D22A, NDUFS2, PPP1CC, IMPA1, MCU, JOSD2, ACSL1, ISG15, PMM1, ELOVL3, MTERF3, OSCAR, MTF1, MYO9B,
LPCAT1, EMC7, COX6A1, EIF1, GRIK4, ADGRE3, NDUFA6, SCG3, EXD2, CLPX, GZF1, AMPD2, B3GALNT2, GRIFIN, EIF2D, CDC14B, KRR1, ZNF26, DPY30, PAFAH2, P2RY2, BPIFB1, VASN, LRIG1, FOXO3,
OPN5, SNX10, WDR77, CLN3, RAB21, BTBD18, PCBP1, DNAH7, RAB11FIP2, DYNLT3, ZNF675, SUPT20H, IFT38, PRDX3, DUS2, PLCB1, MCM2, DGAT1, STK3, SRP54, RASAL2, OLFM1, BYSL, BECN1, SRSF3,
RPE, CADM1, GRK2, SOX9, MED9, SCLT1, TCTN2, SLC43A1, ZFYVE21, OSBPL11, ATRIP, ABTB3, TCEA3, WDR48, DBN1, SDCBP2, CLSTN1, RIOK2, ANAPC1, TFIP11, TTF1, MRPL53, ANKEF1, HSP90B1, BICRA,
CLMP, PGC, GCLC, RPF2, ADORA2A, LSM12, ISG20L2, CFAP65, ADAMTS15, HSPB6, SNTB2, DHFR2, ZNF565, SEPTIN9, ZNF101, CRTC2, GATB, MRPL37, BFAR, MOB3C, PON2, AHCYL2, LMAN2, ZNF513, MRPL36,
XXYLT1, ZNF540, ZSWIM1, COQ5, PBXIP1, DUT, LOC102724560, HIGD2A, ZNF789, MAT2B, RARS2, NIFK, IGFL4, PPP4R2, ZNF528, FHIT, FBXO38, SIKE1, INO80D, CMTR1, FAIM, TMEM184C, URB1, IQCK, ZNF510,
VAMP7, TNFAIP8, ZNF398, ZFX, SLC26A2, LRP1, ZNF286A, DERL1, COIL, TNPO1, PHLDB1, VTI1A, PGGT1B, RBM7, TAFA4, MED20, RBX1, PTPN11, RPS20, AQP7, MCM10, NR4A3, SETD1A, POLR1A, CACNG2,
H2BC4, SUCLG1, STARD3NL, WSB1, RMI2, CARMIL2, ZBTB11, SFXN3, SMARCA2, KLK6, COMTD1, IL18R1, LLGL1, SART3, PPP1R3D, TRIM74, ASB1, ZNF622, IFNAR1, AMBP, NT5DC4, CERCAM, MAFG, CEP78, SUMF1,
SLC44A1, ANO8, DOK6, PHF8, PRM3, PLD3, TESK1, LPXN, IRAK1BP1, FGD6, NBDY, SPG7, GFI1B, ADPRS, LSM2, FAM32A, GRINA, CERS2, RAB24, NPC1L1, FAM135A, ZNF480, KIF17, SVBP, PEBP4,
MTA2, KCTD5, PDGFB, ZNF280A, IMMP2L, HOMER2, GADD45A, CCZ1, UBAP1L, MEF2D, NUMB, PDCL3, NDUFAF4, UGT2B10, PGLS, C4orf36, ZNF18, TSC2, HLF, CCDC97, PDZD11, LETM1, SEMA7A, TMTC4, EEF1D,
LRRC57, PAFAH1B1, NR3C1, TCF19, OSBPL7, RAB3IL1, FNIP2, GGT1, DCAF13, ASXL2, E2F6, GPALPP1, ELP5, EMID1, EML2, SMARCAD1, TAF8, HNRNPU, ACSL5, RNASEH2C, ARF5, DYNC1I2, YIPF1, CLBA1, PHAX,
ZNF503, MYC, URB2, NRL, RPL30, TASOR2, BAHD1, MBIP, YJU2, SHOC1, ZNF441, DNAJC17, CARD19, XRCC5, EPG5, PEX5, ACYP2, FAHD1, ALKBH4, SH2B2, SOCS2, GEMIN5, CCNE2, FAM120AOS, TIMP3,
TMEM203, RBM14, CALM2, CFAP57, GOSR1, RETREG2, SLC16A5, NDUFA12, SH3GL1, PGS1, KCNH1, CDKL3, YTHDF1, SKAP2, ZNF292, THYN1, GDF9, NOSIP, USF2, EIF3H, SCAND1, NDOR1, PATJ, IL11RA, KIFBP,
PLEKHA6, ZNF695, FOXN3, RPL8, LIMD2, DCAF8, LARGE1, RPS6, SNAPC4, ERN1, ITGB5, PLEKHH2, UBE2Q2, PAQR9, MAP2K5, TRMT11, FRMD8, USB1, ANTKMT, PPP1R9B, ZNF514, CPEB4, EIF2A, SUMO1, GSTK1,
PDXP, TBC1D12, C8orf76, RRP7A, PPID, HSD17B6, VLDLR, REP15, ACOT13, RANGAP1, HSPA1A, DSCC1, FANCL, AKAP9, DENND4A, HRCT1, CHST14, FEM1B, PLPPR1, DHX32, IWS1, APBB2, PPP6R3, ZFP2, ANO3,
CHAC2, MGME1, HSPA14, PRMT7, UQCRC2, SSNA1, UBAP1, ABHD18, RPS27L, DGKA, EAF1, MKKS, STAB1, IRGQ, PIK3C2B, TGFBR1, PRXL2C, ARSB, ZNF554, RAB14, KCTD16, MTX2, SLC25A14, NSUN5, HTR1A,
ZNF543, EEA1, ZNF354A, MAN1B1, SLC25A20, CGN, ZNF561, TRAK1, SLCO2B1, SLC25A32, COX11, CEP44, RMDN1, NNT, LRCH3, TEFM, CYP3A43, XPNPEP1, PPIL6, ZGPAT, ASNSD1, PHF5A, H2BC17, TUBA1B, TSPAN1,
DEPDC7, HOOK3, MARCHF2, GMEB2, LONRF1, HSPB9, ZNF230, IGSF23, URGCP, UNC119B, DUSP1, YWHAH, WDR24, ZBED8L, ACTB, TCERG1, APP, PDXK, LDAF1, TARBP2, GNL1, ATP5PF, TMEM212, MALRD1, KCNG3,
ATP7A, PNPLA3, ADAM29, ZNF879, PHF10, PPIE, ZNF251, CUEDC1, NOP2, SLC22A3, SLC22A31, ZNF626, SREK1IP1, TPK1, MRPL15, ECHDC2, PDLIM2, ANKRD13A, CCNA2, NXPH4, DPF2, APOF, WDR74, KMT2A, ZNF664,
ADAR, RHOG, ZNF805, B4GALT4, ADSS2, C5orf63, ALDOC, PEX11A, EHD4, COL16A1, HBS1L, KATNIP, SENP6, CCNDBP1, ZNF547, C2orf76, MARVELD2, FOXA3, GPN3, MVB12A, ZNF782, MAPKAPK3, SLC48A1, SNW1, ARHGAP44,
NDUFV2, CYB561D2, TMEM115, MAPK8, PPP1CB, NDUFB4, POLR3G, HAGH, TRMT5, C9orf43, BUD23, SNU13, TATDN3, HNRNPDL, TXNL4A, OTULIN, IGDCC3, ACSS2, RAE1, TMEM33, ARHGAP17, FAM13A, BAG6, USP3, STK33,
RASA1, NRM, DYM, TMF1, CHMP1B, APBA3, CRYL1, CTIF, SCAMP5, GDNF, TNFRSF10C, ARL2-SNX15, SLC1A4, TRAIP, SQLE, SMAD6, RPS15, TNFRSF10D, MRPL4, SCFD2, LCN12, PHLPP1, RAMP1, LPAR6, SYS1-DBNDD2,
SLC25A38, NUDT9, REXO5, SAMD15, POLR3D, POM121C, SELENOK, CARS2, KDM5A, DUSP11, TIPRL, CYB5D1, TMEM150A, RBM17, RWDD3, AIG1, SGK3, PSME4, SNAPC1, NUDT8, EEF1AKMT4, KIF14, ECE2, RMND5A, NUDT7,
PNPT1, INVS, DOLK, HINFP, PRSS12, WDSUB1, PGRMC2, DNAAF5, CRCP, NDUFB6, NDUFAF2, HMOX2, LPAR5, C16orf46, LPCAT4, VGF, POLN, METTL25B, ANAPC2, SYT17, RTTN, STEEP1, DNAI4, POLA1, GTF2H1,
CCNK, TMEM179B, RBMX, HTT, SSH2, HEMK1, DOT1L, ZC3H10, SETD2, CHCHD2, DEDD, HPF1, ITGA3, MED26, NHLRC1, RBM25, FAM234A, CCNYL1, ADAM15, WNK4, GPX4, BLOC1S1, FOXC1, ALDH6A1, KDM2A,
CPSF3, ETFBKMT, LRSAM1, CDK2AP1, SEC16A, POLR1D, INSIG2, ZDBF2, GARRE1, SPATA7, PTER, NUP35, SMS, HOXA5, POMK, NUP50, CSRNP1, CENPH, CRYZ, SLC5A3, EIF4EBP3, SMTN, NUFIP1, CCDC142, C1QTNF6,
FOXK1, LDLRAD4, GPD1L, DIPK1A, FANK1, CCP110, NUDT4, NFATC4, COL1A1, USP19, MRPS17, TRNT1, ADO, IFNGR1, TBL1XR1, ZAR1L, JKAMP, DNAJB6, AKAIN1, TAB1, RHBDD2, C18orf54, DNAJC25-GNG10, TXNIP, FAM149B1,
NECTIN3, EFTUD2, RESP18, EDC4, TCHP, NDUFAF3, KDM2B, SOS2, SIL1, SLC61A1, IQGAP3, PPARD, PTPRA, ABITRAM, ZNF784, SP7, MAP4, SRSF9, ALG6, SDHAF4, UBR7, AQP3, HSD17B7, CRLS1, MRPL51,
UBE2T, EEFSEC, RSPRY1, STMP1, H1-4, SHTN1, MAP2K2, ATP5F1A, ZNF671, BORA, TBC1D9B, HSPA1L, TAF4B, QARS1, ZNF10, DAAM1, PES1, UTP4, COQ8A, NFKB2, SLC16A3, SND1, DGCR6L, PPP6C, CRAMP1,
MEX3C, CATIP, ABCG5, ABHD13, ALG10, NDUFA3, FGFR4, ITPKC, KAT2A, ZNF112, CCDC71, NSA2, THUMPD2, JAGN1, CRBN, ANXA2, FNTA, THAP12, AP4B1, FBXL6, C2CD2L, KLC1, SPIRE1, ANKAR, TYW1,
ZNF329, NEURL2, SLC25A29, MRPL27, GTF3C3, STAT1, TEX14, STEAP2, SLC25A46, CYP4F12, FSD1L, PRICKLE3, EEIG2, ZNF133, SLC10A7, PPP5C, NRDC, HAAO, PTPN6, UBIAD1, SPC25, PIEZO1, C22orf39, ZSCAN32, AASS,
NMBR, GALNT10, ACAP3, TNNI3K, ERAL1, FAAP24, WAC, ZNF571, ATP6V1G2, GABARAPL2, SLC30A9, TMEM138, ANGEL2, BRD7, ELP1, TNFRSF1A, RPL26L1, TZMP1, HOMER1, STUB1, MIR9-1HG, HAPLN1, MRPL11, RBM15, ABCC11,
UTP14A, ANKRD46, PWP1, RPS17, CLDND2, QSOX2, UBTD1, TLCD3B, NADSYN1, FAM110A, ZNF606, C2orf42, LANCL2, RPSA, ARFRP1, PSMC6, RAB11B, HAUS5, N4BP2L2, TEAD3, HARS2, MLH3, SRP68, BAZ2A, PROSER1,
BBS4, RPUSD2, LRRC41, GOLGA1, TARS2, FNTB, RCC2, CCNJ, SSR4, SAE1, NUB1, GLRX2, USP31, NELFB, KCNH6, RELL2, GET3, TNRC6B, MYOF, TCTA, MYL6, SEC62, TOMM7, PHYH, R3HDM2,
ATP9B, CTNNB1, ZZEF1, BLOC1S3, TOP1, ZNF493, RCAN1, MAP4K3, ESF1, TRAPPC12, GSS, MKNK1, WASHC2A, CHORDC1, RC3H2, RFC2, NUPR1, ADGRL1, LPIN1, NOP53, PSTK, CKS2, ARRB1, BORCS5, NOP10,
PPP3CB, STIL, CRYGC, SMC1A, SAP18, VCPIP1, DNAJC30, IL17RC, RSAD1, ARHGEF10L, DMGDH, DOP1A, GDPGP1, MAP4K1, PRP4K, ARNT, CRELD1, STN1, NAPG, NHERF1, TMEM53, COLEC11, ZSCAN26, PHKA2, TCF12,
BCAS2, DDIT4, PLS1, ITK, PHF6, ACOX2, ZBED4, RNF138, CHLSN, RHOC, IL5RA, BRMS1L, ARHGAP40, HSD17B8, BCL2L2, DNAJB11, PHF7, EXTL2, AMOTL2, PSMA5, UCP2, NCAPG2, TFPT, MITD1, LSM10,
SNRPD2, SCAND3, PPIA, VCPKMT, SNAP47, DNAI1, NDFIP1, RALB, TWNK, PLPP7, SLC7A6, ZNF771, PPP1R1C, TMEM14C, RTF2, VMP1, TMBIM1, ZNF562, CGGBP1, RPAIN, PAPOLA, SLC35E1, ARL6IP1, RHOT2, FAM76B,
LRRC23, CLDN16, SLC24A1, BATF2, RPS5, TMEM132A, CMTM7, E2F3, MED14, SYNCRIP, GTF3C1, LUC7L2, TTC39C, ATRAID, ATP8A1, ALG12, CHD6, NUP42, BTD, TRIM24, FCGR2A, TBC1D22B, HAX1, PUS7L, GLOD4,
GSTZ1, KIF9, INHBE, USP48, CRIM1, PDGFD, DIP2C, SPCS3, INTS9, PLGRKT, AIFM2, TOR2A, STXBP5, ZSCAN21, SDHAF1, DPP3, ZDHHC16, RAB11FIP3, COPB1, DSC2, P3H2, GEMIN4, OAT, FBXL12, ANKRD65,
MRPL32, POLR1F, ARLN, NDUFC1, SPEF1, MLF1, AGAP3, TMEM267, SGPL1, SPATA17, OSBPL9, KAT5, ATG9A, TUBA1C, TECPR2, EXOC7, WDR41, PRMT1, OPRM1, SERPINA11, PIK3R2, SDHAF2, TAOK1, RNF220, PSCA,
ANO6, SELENOH, ATP6V0C, AKAP17A, TAF9, MGAT4A, LRRC9, ZNF583, VPS33A, CDKN2C, WDR37, ZNF217, TCIRG1, API5, USP7, SART1, APLF, EIF6, IL5, GPR37L1, OSBPL2, PNKD, PRCP, SH3BP1, HHATL,
NCDN, KDM3B, SERPINC1, VAMP1, ZNF184, PLEKHG6, TSG101, IRF3, RNF213, DIAPH1, EPS8, PRPSAP1, FBLIM1, GTF2H2C, SRRM2, PIP5K1B, CHMP1A, MYLIP, TMPRSS3, SF3A3, ZYG11B, CCDC38, NDUFA2, AKAP7, CHST8,
ATL2, TTC28, PAAF1, MIS18A, TMEM65, AGO3, NECAP1, RPP30, TSEN2, EIF2B2, INTS14, ABCF2, TREX1, CYSRT1, NPM2, PTBP3, MIPOL1, NUDT13, C19orf25, TERF2, LSG1, CHMP4A, POP7, NIPBL, CPTP,
FUCA1, CLASRP, HNRNPH2, DHRS4, MFSD12, OGT, DDOST, ECHDC1, METTL2A, STRN4, SPOP, TGFB1, F12, HIGD2B, AIMP1, ZFP1, ZC3H7B, DPY19L4, UTP23, POLR1B, PEX14, GOT2, SUGT1, KMT5B, RIMOC1,
RNPS1, MAK16, DPP9, RPS4Y1, CACNB3, MLXIPL, RLF, NOXA1, VAMP8, TBC1D9, ZNF394, SLC17A6, SCP2, PNPLA8, KRCC1, PIGZ, RPL22, XPO4, C2CD5, FBXO11, FAM162A, ZNF20, MAMDC2, WDR13, RPS15A,
PYROXD2, ERMP1, SOX13, BBS1, GBA2, KIF18B, CFB, NAXD, AKR1C4, TGFBI, MTIF2, EIF4G1, ZBTB17, TMEM272, NDUFC2-KCTD14, MAPKAPK5, FAM20B, ZFYVE28, TOB2, ZFYVE26, RBL2, NPPB, SNX19, FUT8, DNPH1,
NBPF12, LRMDA, GMFB, BRI3BP, LRATD1, UBALD2, NR1H3, SUGP1, KRTAP3-1, NETO2, PRPF19, SNRPA1, ZNF324B, MOB1B, PKMYT1, DNAJC19, CDH24, NCOA3, HSD17B2, RBM27, ANKRD10, STIM1, KLHDC3, PBK, TEAD2,
TRMT1, KLHDC2, GRB7, MAPK14, SLC7A9, C5orf24, POLRMT, TMED9, CENPT, LRRC49, DTWD2, ZNF746, NIN, HBP1, ANKRD13C-DT, CEP57, HSP90AB1, RFT1, ATAD1, PLEKHG5, MACF1, NELFE, ADCK5, MON2, DICER1,
RFXANK, SON, ATP5MK, SLC9A1, FKBPL, SFXN1, KPNA5, ZNF430, EXOC3L4, CDKL4, MRPS12, RNASEK, MAFK, PEDS1-UBE2V1, ZCCHC7, ARPC3, POLR2I, WDPCP, CWC25, NAA15, GSKIP, TROAP, C9orf78, PTDSS1, PSMA4,
INO80, SIGMAR1, PRADC1, KANSL1L, VAMP3, DIS3, CDK19, MARCKSL1, TUBGCP6, EPS8L3, HNRNPH3, NOX5, CENPU, UQCR10, DHX37, HEXD, ULK4, TMEM121, RPS8, POLR2F, PSMA7, SYT4, CYB561D1, AJM1, CLGN,
ADD3, STX4, ARL17A, PCDH9, POLB, METTL18, LAMTOR3, PTTG1, KCNIP3, CLK1, CDK2, IBA57, HACL1, NECAB3, IGF1R, MTF2, PPFIBP2, PIP4K2B, KHDRBS3, SERINC4, ASPH, CNTNAP1, KPNA7, EXOSC7, PPIH,
SDR39U1, ZFYVE19, TBPL1, OLA1, ITGB3, PLEKHM1, ACADSB, FZD4, MYO19, TBCCD1, BEND3, LARP1, ROBO4, CEP162, CTNNBIP1, ZNF570, EPHA10, ACIN1, ACADVL, MYOM3, APOBEC3G, OSGEP, RUNDC3A, PRKCE, FAM222B,
MTMR8, PPM1H, CFAP44, TRIB3, ARHGAP11B, CLDN1, CDK2AP2, PGM2L1, CFAP210, DGCR2, PRRG2, CHMP2B, MIB1, ZNF234, TRIM46, TIMM17A, SUN2, SNRPN, RFX1, CCNH, DMTF1, RUSC1, PLBD2, TRMT2A, PUM2,
FAM219A, MEAK7, CFLAR, FXR2, TINF2, ENTPD8, ORC3, KRT10, AHCYL1, PABPC1, HINT3, TIPIN, ATP5ME, METTL22, C4orf33, SLC31A1, IDS, SYNJ2BP, RPS19, KIF16B, SNX3, ZNF878, TMEM18, GGA3, TNRC18,
SPOPL, ATP9A, FHL2, NEK7, BTBD3, TNFRSF21, FAM43B, HYCC2, PET117, CD163L1, CCDC83, SEPHS1, MKLN1, RGP1, EXOC5, MNT, TRMT44, DPAGT1, PLSCR1, MAPRE2, ZNF614, NAF1, VRTN, BARD1, MRPS28,
SARNP, KDELR1, APOC3, LMF2, SNRPC, TSTD2, LCMT1, RAB4B, PKD1L2, TNRC6C, RCCD1, MYL11, PEG3, GARNL3, ALG9, CAPZA1, ATXN1L, TUT1, MARS1, CMC2, ZNF383, TICAM2, CEP164, CHPT1, NIPSNAP1,
AAGAB, STK32C, DCTN2, ATXN2L, CREBRF, GCFC2, SCOC, MIMS1, VEZF1, CIT, AFG2A, METTL6, APEX2, GNPDA1, H1-10, STK38, HSPG2, MRPL58, PLAUR, B3GNT7, CCDC74A, EFNB1, HPS6, F10, CNPY2,
LETM2, UFSP2, MTG1, HNRNPC, TRIM50, ELOVL6, YIPF6, SERPINH1, PRRC2B, DLX4, XRCC4, SLC4A5, ZNF165, PSD4, NUDT1, SMIM24, TBX3, TTBK2, C4orf46, MAN2A1, FGF21, ADNP2, MIOS, RECK, P4HB,
MLST8, ATG13, TTC1, NUDT19, MTHFS, CLTB, CFAP97, NFATC3, RNF126, SKIC2, RAB5A, SETDB1, EPHX2, ICMT, GLDC, SRGAP2, DDX46, MED21, ATP23, CRY2, SLC38A12, EPN1, AREL1, SALL2, ZNF568,
ZNF557, RND2, BTAF1, TBC1D10A, PRAP1, PARS2, MAP1S, CNPPD1, ZNG1B, TAB2, ZSCAN2, CDIN1, CNOT10, NUP37, SCAF1, NLRC5, LTB4R2, MEGF8, DCK, AKAP19, CCDC112, HNRNPLL, ZNF264, EYS, PCYT1A,
ZNF781, RACK1, PEX1, MPRIP, THADA, SLC29A1, WDR83, POMZP3, DAP3, DNAJC24, ZC3HAV1L, MAGEF1, AKAP1, SLC1A5, ELK4, IPO9, HADHA, OSCP1, TSNAX-DISC1, PLEC, PSTPIP1, FYN, CYBA, ATP5MC3, DYNC2H1,
UTP20, UBE2V1, EOLA2, MOSMO, TMEM205, SLC5A9, BRD2, TANGO6, BTBD7, LTN1, MTG2, TEX30, SSUH2, ZNF396, GFM1, ANKRD36, MPHOSPH8, ZNF420, DRAM1, YIPF5, GINS3, CCT6B, METTL16, ZNF12, N4BP1,
PABPC4, ZNF596, PER1, CHEK1, FAF1, SYNJ1, IDH3B, HEATR1, EPHA2, INTS8, XRCC1, LZTFL1, MBD3L1, CHMP6, STEAP1, GCNT2, LHFPL4, ASF1B, NFIC, WBP1L, RSL24D1, MRE11, TRADD, VAMP4, SFMBT1
